Organism: Mus musculus
Source: Enrichr library MGI Mammalian Phenotype Level 4 2024
Set type: genes associated with a phenotype
Resource: http://www.informatics.jax.org/

Genes (68):
Abca12, Abhd5, Acer1, Aloxe3, Ass1, Atp2a2, B4galt1, Card14, Cbs, Cdsn, Cers3, Cldn1, Col17a1, Cst6, Ctsl, Cyp7a1, Dsg4, Ebp, Ercc2, Fst, Gba1, Gjb6, Gk5, Gpx8, Grhl1,
Gsdma, Hells, Hr, Ikbkg, Itgb2, Itpa, Keap1, Krt1, Krt10, Krt16, Krt2, Krt36, Krt76, Krt9, Lbr, Lmna, Lrig1, Lrrc8a, Mta2, Neu1, Nfkbia, Nfkbiz, Nsdhl, Pnpla1, Pou3f2,
Ppp1r13l, Psmb10, Pthlh, Dsc1, Relb, Rhbdf2, Scd1, Scg5, Sharpin, Slc27a4, Snap29, Spink5, Sqstm1, St14, Tbk1, Tgm1, Twist2, Zdhhc13

Gene set: Hyperkeratosis MP:0001242
